Organism: Homo sapiens
Source: ChEA3 tissue library, liver
Content: genes co-expressed with the factor in samples of this tissue

Co-expressed genes (300):
MAP3K2 OXR1 DENND1B KLF12 RBM7 FERMT2 PIK3CA CAMK4 CREBRF SP100 PJA2 SCAF11 SOCS6 TMX4 PSD3 UHMK1 NR1D2 CDC73 DENND5B PURA MON2 BCL2L13 PURB CEP120 DOCK10
SUSD5 FNDC3A ZNF148 FCHSD2 ZBTB41 HGF FBXO28 ZNF654 FHIP2A USP47 DPYD RNF111 ZNF281 BMPR2 MICU3 NR3C2 ZNF106 ZBTB33 AKAP11 ZNF770 RABEP1 RCAN1 NCOA7 PKD2 HCFC2
ITCH SMC5 SLC30A1 KLHL20 DIXDC1 LPAR6 ARRDC3 SLFN5 ZNF800 SIRT1 KIF13A CUL2 DSEL FBXL3 ZNF24 RBM27 BLTP3B LMBRD2 RLIG1 PDE7B PPP4R3B RBL2 SLCO1B1 EDNRB TMTC1
SEC24B IPO8 CREBL2 CSGALNACT2 CLINT1 SGCD NKX3-1 SECISBP2L NFIA CTSO LARP4 TRIM23 HELQ ZEB1 ABCA8 DPP8 SYNE1 VPS36 ZSWIM6 REV1 SMARCA2 CSNK1G3 EIF5 DSE MPDZ
MEF2A KRR1 MSH3 GIMAP8 WASHC4 CYLD DIAPH2 RBM43 DOP1A RSBN1 BMERB1 CMTR2 TUT7 SPRY3 SLC2A2 DCUN1D4 ADAMTS5 HS3ST3B1 PIBF1 RNF217 ANTXR2 IPMK AHR DNAJC21 GOPC
ZC3H12C C1orf21 TMOD2 CBR4 CLEC2B SYNJ1 GTF2A1 GABPA NDST3 SETD7 RANBP3L ARID4A XRN1 TAB2 SKIL ACBD5 SOCS5 ASPA MBTPS2 C9orf72 KIRREL1 TMX3 TSHZ3 F13B PLPP3
TLR1 KMO IFI16 OTULIN CYP39A1 CYBRD1 IKZF5 SERINC1 MMUT RMDN2 F8 NECTIN3 OTC SFXN1 PLSCR4 ZNF680 PRKD3 COLEC10 ATXN7 REST SLC16A7 RND3 IL1R1 MDFIC DBT
BCHE LZTFL1 DDR2 CLPX SEC62 ZMYND11 LACC1 TOR1AIP1 ZZZ3 UBE3A IFNAR1 MS4A6A RAB21 ADH1A A1CF CDADC1 PPARGC1B GYS2 OTUD4 RAPGEF4 DNASE1L3 ATP11C NEK7 USP16 PON1
HMG20A ALPK1 RASSF8 MTMR6 ACADM S1PR1 DIRAS3 CNOT6L APOL6 GPALPP1 MAP3K5 CYP2C9 ABCA6 SMIM13 RICTOR GBP1 BDH2 AGMO GLT8D2 PCNX1 PI4K2B ZBTB38 RP1-290F12.3 GRAMD1C HOXA2
FMO4 CCNT1 C5orf24 SLC38A4 NFYB ADH4 TUBE1 CXCL12 LIN7C SRD5A2 ADH1B PRMT9 UGP2 CFAP97 TRIM44 AADAC SLC41A2 PSMD5 ABCG2 KLHL15 NADK2 FYTTD1 ZNF136 AZI2 FMR1
CLOCK VCPIP1 TMEM167B DSG1 SMIM14 UBR2 ICE2 EML1 CEP57 DNAJB4 FGL2 HDIP1 HECTD2 FBXL4 KCNA1 MAPK8 TRIM22 JMY DMGDH LNPK TLR3 STYX SHISAL1 TAPT1 PUS10
BTBD1 SLC25A46 CFHR2 SLC35D1 ADH6 ALMS1P1 BCKDHB PPP1R15B NXPE3 PEX19 SESN1 FAM167B MKLN1 ETFRF1 FGD4 KLHL24 RAB14 PPTC7 KLF10 FOXF1 LRP6 LRRN3 GHR HNMT STK38L

Transcription factor: NR3C1 (nuclear receptor subfamily 3 group C member 1)
